microRNA set: negative regulation of receptor biosynthetic process
Species: Homo sapiens
Database: miEAA, miRPathDB GO Biological process mature

microRNAs (1):
- hsa-miR-130a-3p
